# pancytopenia

Organism: Xenopus laevis
Source: Alliance of Genome Resources disease annotations
Evidence codes: IEA electronic annotation

An anemia that is characterized by a reduction in the number of red blood cells, white blood cells, and platelets.

Associated genes (2):
- dnase2.L (deoxyribonuclease II, lysosomal L homeolog): implicated via orthology, IEA based on DNASE2 (Hsa)
- fancc.L (FA complementation group C L homeolog): implicated via orthology, IEA based on FANCC (Hsa)

Identifier: DOID:12450
Synonyms: pancytopenias
Parent terms: is a anemia; is a hematopoietic system disease
